Phenotype: decreased astrocyte number
Species: Mus musculus
Database: Mouse Genome Informatics, Mammalian Phenotype annotations of single-gene genotypes
Description: reduction in the number of the large neuroglial (macroglial) cells in the central nervous system - the largest and most numerous neuroglial cells in the brain and spinal cord
Identifier: MP:0012066
Synonyms: decreased astrocytic glia number; decreased astroglia number; decreased astroglial cell number; reduced astrocyte number; reduced astrocytic glia number
Parent terms: is a abnormal astrocyte number

Genes whose perturbation gives this phenotype (4):
- Folh1 (folate hydrolase 1): Folh1<tm2Nle>/Folh1<tm2Nle> PMID:25872793
- Gatad2b (GATA zinc finger domain containing 2B): Gatad2b<tm1a(EUCOMM)Hmgu>/Gatad2b<tm1a(EUCOMM)Hmgu> PMID:38238293; Gatad2b<tm1a(EUCOMM)Hmgu>/Gatad2b<+> PMID:38238293
- Ndrg2 (N-myc downstream regulated gene 2): Ndrg2<tm1.1Hori>/Ndrg2<tm1.1Hori> PMID:24697507
- Phf21b (PHD finger protein 21B): Phf21b<em1Mlwg>/Phf21b<em1Mlwg> PMID:35866480
